# hindgut

Organism: Mus musculus
Source: Alliance of Genome Resources curated wild-type expression
Aspect: anatomical structure

Genes expressed here (498):
- 4930555G01Rik: (TS23, RNA in situ) PMID:21267068
- AA986860: (TS23, RNA in situ) PMID:21267068
- Abhd11: (TS23, RNA in situ) PMID:21267068
- Abhd17c: (TS23, RNA in situ) PMID:21267068
- Acadl: (TS23, RNA in situ) PMID:21267068
- Acat2: (TS23, RNA in situ) PMID:21267068
- Acot1: (TS23, RNA in situ) PMID:21267068
- Acot13: (TS23, RNA in situ) PMID:21267068
- Acsl1: (TS23, RNA in situ) PMID:21267068
- Acsl5: (TS23, RNA in situ) PMID:21267068
- Acsm3: (TS23, RNA in situ) PMID:21267068
- Acta2: (TS20, immunohistochemistry) PMID:38581949; (TS21, immunohistochemistry) PMID:39375515; 4 more
- Acvr1b: (TS20, RNA in situ) PMID:7577669
- Adamdec1: (TS23, RNA in situ) PMID:21267068
- Adamts5 (ADAM metallopeptidase with thrombospondin type 1 motif 5): (TS17, RNA in situ) PMID:10464288
- Adgrg1: (TS23, RNA in situ) PMID:21267068
- Adi1: (TS23, RNA in situ) PMID:21267068
- Adk: (TS23, RNA in situ) PMID:21267068
- Afap1l2: (TS23, RNA in situ) PMID:21267068
- Afp: (TS23, RNA in situ) PMID:21267068
- Agl: (TS16, RT-PCR) PMID:29093530
- Agr2: (TS23, RNA in situ) PMID:21267068
- Ahcyl2: (TS23, RNA in situ) PMID:21267068
- Ak2: (TS23, RNA in situ) PMID:21267068
- Ak4: (TS23, RNA in situ) PMID:21267068
- Akr1c13: (TS23, RNA in situ) PMID:21267068
- Aldh1a3: (TS23, RNA in situ) PMID:21267068
- Aldoart2: (TS23, RNA in situ) PMID:21267068
- Anpep: (TS23, RNA in situ) PMID:21267068
- Anxa11 (annexin A11): (TS23, RNA in situ) PMID:21267068
- Anxa13: (TS23, RNA in situ) PMID:21267068
- Anxa4: (TS23, RNA in situ) PMID:21267068
- Ap1m2: (TS23, RNA in situ) PMID:21267068
- Ap3b2: (TS16, RT-PCR) PMID:29093530; (TS20, RT-PCR) PMID:29093530
- Apela: (TS17, RNA in situ) PMID:20153842
- Apex1: (TS23, RNA in situ) PMID:21267068
- Apln: (TS23, RNA in situ) PMID:21267068
- Arhgap11a: (TS23, RNA in situ) PMID:21267068
- Arid5b: (TS15, RNA in situ) PMID:11404092
- Arrdc1: (TS23, RNA in situ) PMID:21267068
- Asb2: (TS23, RNA in situ) PMID:21267068
- Asb4: (TS23, RNA in situ) PMID:21267068
- Ascc1: (TS23, RNA in situ) PMID:21267068
- Atoh1: (TS23, RNA in situ) PMID:21267068
- AU040320: (TS23, RNA in situ) PMID:21267068
- B4galnt1: (TS23, RNA in situ) PMID:21267068
- B4galnt2: (TS23, RNA in situ) PMID:21267068
- BC002059: (TS23, RNA in situ) PMID:21267068
- Bdh1: (TS23, RNA in situ) PMID:21267068
- Blnk: (TS23, RNA in situ) PMID:21267068
- Bltp2: (TS23, RNA in situ) PMID:21267068
- Bmp7: (TS15, RNA in situ) PMID:7605753
- Bmpr1a: (TS20, RNA in situ) PMID:7750489
- Bspry: (TS23, RNA in situ) PMID:21267068
- Btf3: (TS23, RNA in situ) PMID:21267068
- Bub1b: (TS23, RNA in situ) PMID:21267068
- Casp3: (TS18, immunohistochemistry) PMID:20969841; (TS21, immunohistochemistry) PMID:19235728
- Cckar: (TS23, RT-PCR) PMID:10860839; (TS22, RT-PCR) PMID:10860839
- Cckbr (cholecystokinin B receptor): (TS23, RT-PCR) PMID:10860839; (TS22, RT-PCR) PMID:10860839
- Cd34: (TS23, RNA in situ) PMID:21267068
- Cd9 (CD9 antigen): (TS23, RNA in situ) PMID:21267068
- Cdca7l (cell division cycle associated 7 like): (TS23, RNA in situ) PMID:21267068
- Cdcp1: (TS23, RNA in situ) PMID:21267068
- Cdh12: (TS23, RNA in situ) PMID:21267068
- Cdh17: (TS23, RNA in situ) PMID:21267068; (TS21, immunohistochemistry) PMID:11376485
- Cdh2: (TS23, RNA in situ) PMID:21267068
- Cds1: (TS23, RNA in situ) PMID:21267068
- Cdx1: (TS15, RNA in situ) PMID:11784033; (TS21, immunohistochemistry) PMID:11040183; 1 more
- Cdx2: (TS15, immunohistochemistry) PMID:8573715; (TS15, RNA in situ) PMID:35950911; 3 more
- Cdx4: (TS15, RNA in situ) PMID:12588859; (TS15, immunohistochemistry) PMID:7902125
- Ceacam1: (TS23, immunohistochemistry) PMID:8896983
- Ceacam10 (CEA cell adhesion molecule 10): (TS23, RNA in situ) PMID:21267068
- Cflar: (TS23, RNA in situ) PMID:21267068
- Chrna3 (cholinergic receptor, nicotinic, alpha polypeptide 3): (TS23, RNA in situ) PMID:21267068
- Chrna5: (TS23, RNA in situ) PMID:21267068
- Chst15: (TS23, RNA in situ) PMID:21267068
- Ckb: (TS23, RNA in situ) PMID:21267068
- Ckm: (TS23, RNA in situ) PMID:21267068
- Cldn3: (TS23, RNA in situ) PMID:21267068
- Cldn4: (TS23, RNA in situ) PMID:21267068
- Cldn7: (TS23, RNA in situ) PMID:21267068
- Cldn8: (TS23, RNA in situ) PMID:21267068
- Clec1a: (TS23, RNA in situ) PMID:21267068
- Clec7a: (TS23, RNA in situ) PMID:21267068
- Clmn: (TS23, RNA in situ) PMID:21267068
- Clrn3: (TS23, RNA in situ) PMID:21267068
- Cnn1: (TS23, RNA in situ) PMID:21267068; (TS22, RNA in situ) PMID:8550594
- Cobll1: (TS23, RNA in situ) PMID:21267068
- Col14a1: (TS23, RNA in situ) PMID:21267068
- Col15a1: (TS23, RNA in situ) PMID:21267068
- Col1a1: (TS15, immunohistochemistry) PMID:15993878
- Col27a1: (TS22, RNA in situ) PMID:12714037
- Col2a1: (TS23, RNA in situ) PMID:21267068
- Col6a1: (TS23, immunohistochemistry) PMID:29196262
- Col6a4: (TS23, RNA in situ) PMID:21267068
- Cpm: (TS23, RNA in situ) PMID:21267068
- Cpt1a: (TS23, RNA in situ) PMID:21267068
- Cryl1: (TS23, RNA in situ) PMID:21267068
- Csrp1 (cysteine and glycine-rich protein 1): (TS23, RNA in situ) PMID:21267068
- Csrp2: (TS23, RNA in situ) PMID:21267068
- Cttnbp2nl: (TS23, RNA in situ) PMID:21267068
- Cyld (CYLD lysine 63 deubiquitinase): (TS23, RNA in situ) PMID:21267068
- Cyp11a1: (TS25, RNA in situ) PMID:7476982; (TS22, RNA in situ) PMID:7476982; 1 more
- Cyp26a1: (TS15, RNA in situ) PMID:9250660; (TS20, RNA in situ) PMID:10354487
- D230030E09Rik (Riken cDNA D230030E09 gene): (TS17, RNA in situ) PMID:20153842; (TS15, RNA in situ) PMID:20153842
- Dact2: (TS23, RNA in situ) PMID:21267068
- Dag1: (TS15, immunohistochemistry) PMID:17676646
- Dcaf17: (TS23, RNA in situ) PMID:21267068
- Dhcr24 (24-dehydrocholesterol reductase): (TS23, RNA in situ) PMID:21267068
- Dll1 (delta like canonical Notch ligand 1): (TS23, knock-in reporter) PMID:10473134
- Dmbt1: (TS23, RNA in situ) PMID:21267068; (TS15, knock-in reporter) PMID:15452149
- Dmrt3: (TS17, RNA in situ) PMID:14516663
- Dnajc22: (TS23, RNA in situ) PMID:21267068
- Dnd1: (TS15, RNA in situ) PMID:15902260
- Dner: (TS23, RNA in situ) PMID:21267068
- Dsc2: (TS23, RNA in situ) PMID:21267068
- Dsp: (TS15, RNA in situ) PMID:17576135; (TS18, RNA in situ) PMID:17576135
- Dstn: (TS23, RNA in situ) PMID:21267068
- Dtx3l: (TS20, RNA in situ) PMID:18069692
- Dusp6: (TS23, RNA in situ) PMID:21267068
- Edn3 (endothelin 3): (TS17, RNA in situ) PMID:9895385
- Ednrb: (TS23, RNA in situ) PMID:21267068
- Efna3 (ephrin A3): (TS15, RNA in situ) PMID:16466970
- Ehbp1l1: (TS23, RNA in situ) PMID:21267068
- Elf1: (TS23, RNA in situ) PMID:21267068
- Elf4: (TS23, RNA in situ) PMID:21267068
- Emilin3: (TS15, RNA in situ) PMID:22334695
- Eno2: (TS25, immunohistochemistry) PMID:10090150; (TS26, immunohistochemistry) PMID:10090150
- Epb41l1: (TS23, RNA in situ) PMID:21267068
- Epcam: (TS15, RT-PCR) PMID:22266179
- Epha2: (TS15, RNA in situ) PMID:17576135; (TS18, RNA in situ) PMID:17576135
- Eppk1: (TS15, immunohistochemistry) PMID:19382941
- Eps8l2: (TS23, RNA in situ) PMID:21267068
- Erg: (TS23, RNA in situ) PMID:21267068
- Esrp1: (TS15, RNA in situ) PMID:23233200
- Etl4: (TS19, knock-in reporter) PMID:16204209
- Eva1b: (TS23, RNA in situ) PMID:21267068
- Evx1: (TS17, RNA in situ) PMID:9415428; (TS17, RNA in situ) PMID:1349539
- Ezr: (TS23, RNA in situ) PMID:21267068
- Faah: (TS23, RNA in situ) PMID:21267068
- Fabp7: (TS23, immunohistochemistry) PMID:19235728
- Fastkd2: (TS23, RNA in situ) PMID:21267068
- Fbn2: (TS21, immunohistochemistry) PMID:36779913
- Fbxl22: (TS23, RNA in situ) PMID:21267068
- Fdft1: (TS23, RNA in situ) PMID:21267068
- Fdx1: (TS22, RT-PCR) PMID:7476982
- Fermt1: (TS23, RNA in situ) PMID:21267068
- Fermt2 (fermitin family member 2): (TS23, RNA in situ) PMID:21267068
- Fgf17 (fibroblast growth factor 17): (TS17, RNA in situ) PMID:9651520; (TS17, RNA in situ) PMID:10769235
- Fgf8: (TS17, RNA in situ) PMID:9415428; (TS17, RNA in situ) PMID:9651520
- Fgfr2: (TS22, RNA in situ) PMID:1667382; (TS17, RNA in situ) PMID:8393815
- Fgfr4 (fibroblast growth factor receptor 4): (TS15, RNA in situ) PMID:1723680
- Fhod3: (TS23, RNA in situ) PMID:21267068
- Fn1 (fibronectin 1): (TS15, immunohistochemistry) PMID:15993878; (TS15, immunohistochemistry) PMID:3665768; 2 more
- Folr1: (TS23, RNA in situ) PMID:21267068
- Fosl2: (TS23, RNA in situ) PMID:21267068
- Foxa1: (TS17, immunohistochemistry) PMID:15567715; (TS22, RNA in situ) PMID:8187630; 6 more
- Foxa2: (TS19, RNA in situ) PMID:8187630; (TS17, immunohistochemistry) PMID:15567715; 8 more
- Foxa3: (TS20, RNA in situ) PMID:8187630; (TS22, RNA in situ) PMID:8187630; 5 more
- Foxf1: (TS23, RNA in situ) PMID:21267068; (TS17, RNA in situ) PMID:11493558; 1 more
- Foxf2: (TS23, RNA in situ) PMID:21267068
- Foxo3: (TS23, RNA in situ) PMID:21267068
- Foxp2: (TS23, RNA in situ) PMID:21267068
- Fzd7: (TS15, RT-PCR) PMID:22266179
- Gad1 (glutamate decarboxylase 1): (TS15, RNA in situ) PMID:11178105
- Galnt12: (TS23, RNA in situ) PMID:21267068
- Galnt18: (TS23, RNA in situ) PMID:21267068
- Gap43: (TS23, RNA in situ) PMID:21267068
- Gata4: (TS15, RNA in situ) PMID:8660897; (TS20, RNA in situ) PMID:20041118
- Gata6: (TS15, knock-in reporter) PMID:9895320; (TS15, RNA in situ) PMID:8660897
- Gbp10: (TS23, RNA in situ) PMID:21267068
- Gbp6: (TS23, RNA in situ) PMID:21267068
- Gde1: (TS23, RNA in situ) PMID:21267068
- Gdnf: (TS18, RNA in situ) PMID:12399307; (TS21, RNA in situ) PMID:12399307
- Get1: (TS23, RNA in situ) PMID:21267068
- Gfra1: (TS19, RT-PCR) PMID:38581949; (TS21, RT-PCR) PMID:38581949; 4 more
- Gfra2 (glial cell line derived neurotrophic factor family receptor alpha 2): (TS23, immunohistochemistry) PMID:38581949; (TS20, immunohistochemistry) PMID:38581949
- Gipc2: (TS23, RNA in situ) PMID:21267068
- Gja1: (TS18, immunohistochemistry) PMID:1315676; (TS17, immunohistochemistry) PMID:1315676
- Glp2r: (TS23, RNA in situ) PMID:21267068
- Gm16434: (TS23, RNA in situ) PMID:21267068
- Gm3099: (TS23, RNA in situ) PMID:21267068
- Gm5648: (TS23, RNA in situ) PMID:21267068
- Gm6676 (predicted gene 6676): (TS23, RNA in situ) PMID:21267068
- Gmds: (TS23, RNA in situ) PMID:21267068
- Gna14: (TS23, RNA in situ) PMID:21267068
- Gpa33: (TS22, immunohistochemistry) PMID:11044613; (TS23, immunohistochemistry) PMID:11044613
- Gpc4: (TS23, RNA in situ) PMID:21267068
- Gphr: (TS23, RNA in situ) PMID:21267068
- Gpr35: (TS23, RNA in situ) PMID:21267068
- Gprc5a: (TS23, RNA in situ) PMID:21267068
- Gpx2: (TS23, RNA in situ) PMID:21267068
- Gpx3: (TS23, RNA in situ) PMID:21267068
- Gpx7: (TS23, RNA in situ) PMID:21267068
- Grhl2 (grainyhead like transcription factor 2): (TS17, RNA in situ) PMID:16831572; (TS20, RNA in situ) PMID:16831572; 1 more
- Grhl3: (TS20, RNA in situ) PMID:16831572; (TS15, knock-in reporter) PMID:20152175; 5 more
- Grik2: (TS23, RNA in situ) PMID:21267068
- Grtp1: (TS23, RNA in situ) PMID:21267068
- Gsdmd (gasdermin D): (TS23, RNA in situ) PMID:21267068
- Gsr: (TS23, RNA in situ) PMID:21267068
- Gstt3: (TS23, RNA in situ) PMID:21267068
- Gucy1a1: (TS23, RNA in situ) PMID:21267068
- Gucy1b1 (guanylate cyclase 1, soluble, beta 1): (TS23, RNA in situ) PMID:21267068
- H1f10: (TS23, RNA in situ) PMID:21267068
- H2-T10: (TS23, RNA in situ) PMID:21267068
- H2-T13: (TS23, RNA in situ) PMID:21267068
- H2-T22: (TS23, RNA in situ) PMID:21267068
- Hand1: (TS19, RNA in situ) PMID:7649392
- Hand2: (TS23, RNA in situ) PMID:21267068
- Hes1: (TS23, RNA in situ) PMID:21267068
- Hkdc1 (hexokinase domain containing 1): (TS23, RNA in situ) PMID:21267068
- Hmga1: (TS23, RNA in situ) PMID:21267068
- Hmga1b: (TS23, RNA in situ) PMID:21267068
- Hmga2: (TS23, RNA in situ) PMID:21267068
- Hnf4a: (TS15, RNA in situ) PMID:8052626; (TS21, RNA in situ) PMID:8052626
- Hook2: (TS23, RNA in situ) PMID:21267068
- Hoxb13: (TS20, RNA in situ) PMID:8756292
- Hoxb5: (TS20, immunohistochemistry) PMID:1353982
- Hoxb7: (TS16, RNA in situ) PMID:1983116
- Hoxd1 (homeobox D1): (TS19, RNA in situ) PMID:11731253
- Hoxd13: (TS15, RNA in situ) PMID:1685889; (TS17, RNA in situ) PMID:23749471
- Hprt1: (TS23, RNA in situ) PMID:21267068
- Hpse2: (TS22, RT-PCR) PMID:25145936; (TS25, RT-PCR) PMID:25145936
- Hsd17b2: (TS23, RNA in situ) PMID:21267068
- Hsd3b: (TS22, RT-PCR) PMID:7476982
- Hspg2: (TS21, RNA in situ) PMID:9337134; (TS15, immunohistochemistry) PMID:12122449; 3 more
- Iars1: (TS23, RNA in situ) PMID:21267068
- Idi1: (TS23, RNA in situ) PMID:21267068
- Ier5l (immediate early response 5-like): (TS23, RNA in situ) PMID:21267068
- Ifi30: (TS23, RNA in situ) PMID:21267068
- Ifngr1: (TS23, RNA in situ) PMID:21267068
- Ifnlr1: (TS23, RNA in situ) PMID:21267068
- Igsf5: (TS23, RNA in situ) PMID:21267068
- Igsf9: (TS17, RNA in situ) PMID:11991715
- Inhba: (TS20, RNA in situ) PMID:7821227
- Insig1: (TS23, RNA in situ) PMID:21267068
- Iqgap1: (TS23, RNA in situ) PMID:21267068
- Irag1: (TS23, RNA in situ) PMID:21267068
- Irf6: (TS23, RNA in situ) PMID:21267068
- Kcne3: (TS23, RNA in situ) PMID:21267068
- Kcnk1: (TS23, RNA in situ) PMID:21267068
- Kit: (TS24, immunohistochemistry) PMID:10090150; (TS18, RNA in situ) PMID:7536655
- Kitl: (TS15, RT-PCR) PMID:21998739; (TS15, RNA in situ) PMID:8069909
- Klf16 (Kruppel-like transcription factor 16): (TS20, RNA in situ) PMID:11744383
- Klf5: (TS23, RNA in situ) PMID:21267068
- Krt13: (TS23, RNA in situ) PMID:21267068
- Krt16: (TS23, RNA in situ) PMID:21267068
- Krt18: (TS23, RNA in situ) PMID:21267068
- Krt5: (TS23, immunohistochemistry) PMID:23620512
- Krt7: (TS23, RNA in situ) PMID:21267068
- Krt8: (TS23, RNA in situ) PMID:21267068
- Lama1 (laminin, alpha 1): (TS20, RT-PCR) PMID:29093530; (TS16, RT-PCR) PMID:29093530
- Lama5: (TS23, RNA in situ) PMID:21267068
- Ldlr: (TS23, RNA in situ) PMID:21267068
- Lgals3bp: (TS23, RNA in situ) PMID:21267068
- Lhx1: (TS15, knock-in reporter) PMID:26494787
- Limk1: (TS15, RNA in situ) PMID:8541208
- Liph: (TS23, RNA in situ) PMID:21267068
- Lmod1: (TS23, RNA in situ) PMID:21267068
- Lrig2: (TS25, RT-PCR) PMID:25145936
- Lrp4 (low density lipoprotein receptor-related protein 4): (TS15, RNA in situ) PMID:16434236
- Lrrn3: (TS17, RNA in situ) PMID:18848646
- Lsp1: (TS23, RNA in situ) PMID:21267068
- Lsr: (TS23, RNA in situ) PMID:21267068
- Lum: (TS23, RNA in situ) PMID:21267068
- Ly6a: (TS18, immunohistochemistry) PMID:21854845
- Magel2: (TS17, RNA in situ) PMID:27436578
- Mapkapk3: (TS23, RNA in situ) PMID:21267068
- Mapt: (TS23, RNA in situ) PMID:21267068
- Marveld2: (TS23, RNA in situ) PMID:21267068
- Mboat1: (TS23, RNA in situ) PMID:21267068
- Mcc (mutated in colorectal cancers): (TS19, knock-in reporter) PMID:22016184
- Mcu: (TS23, RNA in situ) PMID:21267068
- Meis1: (TS23, RNA in situ) PMID:21267068
- Melk: (TS23, RNA in situ) PMID:21267068
- Meox2: (TS15, immunohistochemistry) PMID:9118475
- Mest: (TS15, RNA in situ)
- Met (met proto-oncogene, receptor tyrosine kinase): (TS15, RNA in situ) PMID:8631159
- Mfng (MFNG O-fucosylpeptide 3-beta-N-acetylglucosaminyltransferase): (TS23, RNA in situ) PMID:21267068
- Mgll: (TS23, RNA in situ) PMID:21267068
- Mgst1: (TS23, RNA in situ) PMID:21267068
- Mgst3: (TS23, RNA in situ) PMID:21267068
- Mir145a: (TS23, RNA in situ) PMID:21267068
- Misp: (TS23, RNA in situ) PMID:21267068
- Mki67: (TS22, immunohistochemistry) PMID:34348153; (TS23, immunohistochemistry) PMID:34348153; 1 more
- Mllt3: (TS23, RNA in situ) PMID:21267068
- Mmaa: (TS20, RNA in situ) PMID:23022071
- Mmab: (TS20, RNA in situ) PMID:23022071; (TS17, RNA in situ) PMID:23022071
- Mmd: (TS23, RNA in situ) PMID:21267068
- Mmut: (TS20, RNA in situ) PMID:23022071
- Msln (mesothelin): (TS23, RNA in situ) PMID:21267068
- Msmo1: (TS23, RNA in situ) PMID:21267068
- Msx1: (TS15, knock-in reporter) PMID:9256350
- Mthfd1l: (TS23, RNA in situ) PMID:21267068
- Mtmr7: (TS23, RNA in situ) PMID:21267068
- Mtrr: (TS15, knock-in reporter) PMID:17369066
- Muc17: (TS17, RNA in situ) PMID:9494100
- Myb: (TS23, RNA in situ) PMID:21267068
- Mybbp1a: (TS23, RNA in situ) PMID:21267068
- Mycn (Mycn proto-oncogene, bHLH transcription factor): (TS23, RNA in situ) PMID:21267068
- Myh9: (TS23, RNA in situ) PMID:21267068
- Myo19: (TS23, RNA in situ) PMID:21267068
- Myo1d (myosin ID): (TS23, RNA in situ) PMID:21267068
- Ncmap: (TS23, RNA in situ) PMID:21267068
- Ndfip2: (TS23, RNA in situ) PMID:21267068
- Ndrg1: (TS17, RNA in situ) PMID:10581191
- Ndrg2: (TS22, RNA in situ) PMID:10581191
- Ndufa9: (TS23, RNA in situ) PMID:21267068
- Ndufs1: (TS23, RNA in situ) PMID:21267068
- Neat1: (TS15, RNA in situ) PMID:21444682
- Nefm (neurofilament, medium polypeptide): (TS25, RNA in situ) PMID:12417529; (TS23, RNA in situ) PMID:21267068
- Nipal3: (TS23, RNA in situ) PMID:21267068
- Nkx2-3: (TS20, RNA in situ) PMID:9142493; (TS22, RNA in situ) PMID:9142493; 1 more
- Nkx2-6: (TS15, RNA in situ) PMID:9545560
- Nop14: (TS23, RNA in situ) PMID:21267068
- Nos1: (TS21, immunohistochemistry) PMID:19235728; (TS23, immunohistochemistry) PMID:19235728; 1 more
- Nrn1: (TS23, RNA in situ) PMID:21267068
- Ntn1: (TS23, RNA in situ) PMID:21267068
- Nudt19: (TS23, RNA in situ) PMID:21267068
- Ogn: (TS23, RNA in situ) PMID:21267068
- Olfml3: (TS23, RNA in situ) PMID:21267068
- Onecut1: (TS18, RNA in situ) PMID:9441665; (TS17, RNA in situ) PMID:9441665
- Onecut2: (TS17, RNA in situ) PMID:12971999
- Or2y7: (TS23, RNA in situ) PMID:21267068
- Ovol1: (TS23, RNA in situ) PMID:21267068
- Ovol2 (ovo like zinc finger 2): (TS15, RNA in situ) PMID:16423343
- Pabpc6 (poly(A) binding protein, cytoplasmic 6): (TS23, RNA in situ) PMID:21267068
- Pakap: (TS23, RNA in situ) PMID:21267068
- Pam: (TS23, RNA in situ) PMID:21267068
- Pamr1: (TS23, RNA in situ) PMID:21267068
- Pank1 (pantothenate kinase 1): (TS23, RNA in situ) PMID:21267068
- Pappa: (TS15, RNA in situ) PMID:14973274
- Pax9: (TS17, RNA in situ) PMID:7649395; (TS15, RNA in situ) PMID:7649395; 1 more
- Pcbd1: (TS23, RNA in situ) PMID:21267068
- Pcsk9: (TS23, RNA in situ) PMID:21267068
- Pdcd6ip: (TS23, RNA in situ) PMID:21267068
- Pdgfc: (TS23, RNA in situ) PMID:21267068; (TS15, RNA in situ) PMID:10960785
- Pdk1: (TS23, RNA in situ) PMID:21267068
- Pdlim4: (TS23, RNA in situ) PMID:21267068
- Pdxk: (TS23, RNA in situ) PMID:21267068
- Pecam1: (TS23, immunohistochemistry) PMID:38581949; (TS20, immunohistochemistry) PMID:38581949
- Pfkl: (TS23, RNA in situ) PMID:21267068
- Pgcka1: (TS23, RNA in situ) PMID:21267068
- Phkb: (TS16, RT-PCR) PMID:29093530; (TS20, RT-PCR) PMID:29093530
- Phlda1: (TS23, RNA in situ) PMID:21267068
- Phox2b: (TS21, immunohistochemistry) PMID:19235728; (TS21, immunohistochemistry) PMID:36779913
- Pip4k2a: (TS23, RNA in situ) PMID:21267068
- Pitx1: (TS23, RNA in situ) PMID:9226452
- Pitx2: (TS15, RNA in situ) PMID:9708732; (TS21, RNA in situ) PMID:10021341; 1 more
- Pla2g4a: (TS23, RNA in situ) PMID:21267068
- Plac8: (TS23, RNA in situ) PMID:21267068
- Plet1: (TS15, RNA in situ) PMID:17576135; (TS17, RNA in situ) PMID:17576135
- Plpp2: (TS23, RNA in situ) PMID:21267068
- Plscr1: (TS23, RNA in situ) PMID:21267068
- Pno1: (TS23, RNA in situ) PMID:21267068
- Podxl: (TS15, immunohistochemistry) PMID:15701716
- Pola2: (TS23, RNA in situ) PMID:21267068
- Polr3e: (TS23, RNA in situ) PMID:21267068
- Popdc2: (TS23, RNA in situ) PMID:21267068
- Por: (TS22, RT-PCR) PMID:7476982
- Pou5f1: (TS17, immunohistochemistry) PMID:20969841; (TS18, immunohistochemistry) PMID:20969841; 4 more
- Ppip5k2: (TS23, RNA in situ) PMID:21267068
- Prdm1: (TS23, RNA in situ) PMID:21267068
- Prkg1: (TS23, RNA in situ) PMID:21267068
- Prnd: (TS23, RNA in situ) PMID:21267068
- Prpf18: (TS23, RNA in situ) PMID:21267068
- Prr15: (TS23, RNA in situ) PMID:21267068
- Prss8 (serine protease 8 (prostasin)): (TS23, RNA in situ) PMID:21267068
- Psen1: (TS23, RNA in situ) PMID:21267068
- Ptch1: (TS23, RNA in situ) PMID:21267068; (TS15, RNA in situ) PMID:10498679
- Ptpn13: (TS16, RT-PCR) PMID:29093530
- Rab3ip: (TS23, RNA in situ) PMID:21267068
- Rab5if: (TS23, RNA in situ) PMID:21267068
- Rarb: (TS23, RNA in situ) PMID:21267068; (TS17, RNA in situ) PMID:12486767; 2 more
- Rarg: (TS16, RNA in situ) PMID:7720576
- Rassf6: (TS23, RNA in situ) PMID:21267068
- Rassf7: (TS23, RNA in situ) PMID:21267068
- Rbm47: (TS23, RNA in situ) PMID:21267068
- Rbm48: (TS23, RNA in situ) PMID:21267068
- Rbpms (RNA binding protein gene with multiple splicing): (TS23, RNA in situ) PMID:21267068
- Rcc2: (TS23, RNA in situ) PMID:21267068
- Rcl1: (TS23, RNA in situ) PMID:21267068
- Rcsd1: (TS23, RNA in situ) PMID:21267068
- Reep6: (TS15, RNA in situ) PMID:17576135
- Rela: (TS23, RNA in situ) PMID:21267068
- Rem1: (TS23, RNA in situ) PMID:21267068
- Ret: (TS16, RT-PCR) PMID:29093530; (TS20, knock-in reporter) PMID:22215812; 4 more
- Rgmb (repulsive guidance molecule family member B): (TS23, RNA in situ) PMID:21267068
- Rgs5: (TS23, RNA in situ) PMID:21267068
- Ripk4: (TS23, RNA in situ) PMID:21267068
- Rmdn2 (regulator of microtubule dynamics 2): (TS23, RNA in situ) PMID:21267068
- Rnf186: (TS23, RNA in situ) PMID:21267068
- Rnf213: (TS23, RNA in situ) PMID:21267068
- S100a16: (TS23, RNA in situ) PMID:21267068
- Sack1f: (TS23, RNA in situ) PMID:21267068
- Sall4: (TS19, immunohistochemistry) PMID:23825698
- Scarb1: (TS25, immunohistochemistry) PMID:9548583
- Scd3: (TS23, RNA in situ) PMID:21267068
- Schip1: (TS23, RNA in situ) PMID:21267068
- Scnn1a: (TS23, northern) PMID:9284273
- Sdc4: (TS20, immunohistochemistry) PMID:12122449; (TS21, immunohistochemistry) PMID:36779913; 2 more
- Sel1l3: (TS23, RNA in situ) PMID:21267068
- Sema3a: (TS19, RNA in situ) PMID:17362911
- Sema3f: (TS19, RNA in situ) PMID:17362911
- Sema4g: (TS23, RNA in situ) PMID:21267068
- Sephs2 (selenophosphate synthetase 2): (TS23, RNA in situ) PMID:21267068
- Serpina1a: (TS23, RNA in situ) PMID:21267068
- Serpina1d: (TS23, RNA in situ) PMID:21267068
- Serpina1e: (TS23, RNA in situ) PMID:21267068
- Serpina5: (TS19, immunohistochemistry) PMID:20229239
- Serpinb1a: (TS23, RNA in situ) PMID:21267068
- Serpinb1b: (TS23, RNA in situ) PMID:21267068
- Serpinb6a: (TS23, RNA in situ) PMID:21267068
- Sfrp1: (TS15, knock-in reporter) PMID:18371946
- Sh3d19: (TS23, RNA in situ) PMID:21267068
- Shh: (TS17, RNA in situ) PMID:7720571; (TS17, RNA in situ) PMID:23749471; 14 more
- Shmt1: (TS23, RNA in situ) PMID:21267068
- Shtn1: (TS23, RNA in situ) PMID:21267068
- Sim1: (TS15, RNA in situ) PMID:8927054; (TS17, RNA in situ) PMID:8927054
- Slc16a1: (TS23, RNA in situ) PMID:21267068
- Slc1a5 (solute carrier family 1 (neutral amino acid transporter), member 5): (TS23, RNA in situ) PMID:21267068
- Slc44a1: (TS23, RNA in situ) PMID:21267068
- Slc44a3: (TS23, RNA in situ) PMID:21267068
- Slc5a1: (TS23, RNA in situ) PMID:21267068
- Slc9a1 (solute carrier family 9 (sodium/hydrogen exchanger), member 1): (TS23, RNA in situ) PMID:21267068
- Slit3: (TS21, RNA in situ) PMID:10349621
- Smad2: (TS15, immunohistochemistry) PMID:12799085; (TS20, immunohistochemistry) PMID:12799085; 1 more
- Smarca1: (TS23, RNA in situ) PMID:21267068
- Smtn: (TS23, RNA in situ) PMID:21267068
- Snai2 (snail family zinc finger 2): (TS23, RNA in situ) PMID:21267068
- Snap91: (TS23, RNA in situ) PMID:21267068
- Snrk: (TS19, RNA in situ) PMID:12234663
- Snrpn: (TS23, RNA in situ) PMID:21267068
- Snurf (SNRPN upstream reading frame): (TS23, RNA in situ) PMID:21267068
- Snx5: (TS23, RNA in situ) PMID:21267068
- Sorl1: (TS15, RNA in situ) PMID:9510025
- Sox10: (TS23, RNA in situ) PMID:21267068; (TS22, immunohistochemistry) PMID:34425092; 2 more
- Sox2: (TS23, RNA in situ) PMID:21267068
- Sox8: (TS23, RNA in situ) PMID:21267068
- Spink1: (TS15, knock-in reporter) PMID:18386042
- Spred2: (TS17, knock-in reporter) PMID:20882678; (TS19, knock-in reporter) PMID:20882678
- Stam2: (TS15, knock-in reporter) PMID:22143071
- Stambpl1: (TS23, RNA in situ) PMID:21267068
- Stard4 (StAR related lipid transfer domain containing 4): (TS23, RNA in situ) PMID:21267068
- Stmn2: (TS23, RNA in situ) PMID:21267068
- Stmn3: (TS23, RNA in situ) PMID:21267068
- Stom: (TS23, RNA in situ) PMID:21267068
- Stxbp2: (TS23, RNA in situ) PMID:21267068
- Suclg2: (TS23, RNA in situ) PMID:21267068
- Supt16: (TS23, RNA in situ) PMID:21267068
- Supt20: (TS23, RNA in situ) PMID:21267068
- Sv2b (synaptic vesicle glycoprotein 2b): (TS23, RNA in situ) PMID:21267068
- Svep1: (TS23, RNA in situ) PMID:21267068
- Syt1: (TS23, RNA in situ) PMID:21267068
- T: (TS17, RNA in situ) PMID:9415428
- Tagln: (TS23, RNA in situ) PMID:21267068
- Tagln3: (TS23, RNA in situ) PMID:21267068
- Tardbp: (TS15, knock-in reporter) PMID:20040602
- Tcf21: (TS19, RNA in situ) PMID:9545521; (TS17, RNA in situ) PMID:9545521
- Tes: (TS15, knock-in reporter) PMID:17937400; (TS23, RNA in situ) PMID:21267068
- Tex19.1 (testis expressed gene 19.1): (TS15, RNA in situ) PMID:18096721; (TS15, RNA in situ) PMID:22447323
- Tex19.2: (TS15, RNA in situ) PMID:22447323
- Tfrc: (TS15, RNA in situ) PMID:1397688
- Tgfbr2: (TS17, RNA in situ) PMID:8541216
- Tgif1: (TS23, RNA in situ) PMID:21267068
- Thbd: (TS23, RNA in situ) PMID:21267068
- Timcc: (TS23, RNA in situ) PMID:21267068
- Tmem45b: (TS23, RNA in situ) PMID:21267068
- Tmprss2 (transmembrane protease, serine 2): (TS15, RNA in situ) PMID:17576135; (TS23, RNA in situ) PMID:21267068; 1 more
- Tmprss4: (TS23, RNA in situ) PMID:21267068
- Tmtc2: (TS23, RNA in situ) PMID:21267068
- Tpm1: (TS23, RNA in situ) PMID:21267068
- Trim2: (TS23, RNA in situ) PMID:21267068
- Trim25: (TS23, RNA in situ) PMID:21267068
- Trim31: (TS23, RNA in situ) PMID:21267068
- Trp63: (TS20, immunohistochemistry) PMID:23620512; (TS19, immunohistochemistry) PMID:23620512; 3 more
- Tsc22d1: (TS21, RNA in situ) PMID:10473130
- Tshz2: (TS17, RNA in situ) PMID:10704881
- Tubb3: (TS20, immunohistochemistry) PMID:22215812; (TS20, immunohistochemistry) PMID:38581949; 1 more
- U2af2: (TS23, RNA in situ) PMID:21267068
- Uchl1: (TS23, immunohistochemistry) PMID:38581949; (TS20, immunohistochemistry) PMID:38581949; 3 more
- Ugt1a6b: (TS23, RNA in situ) PMID:21267068
- Uhrf1: (TS23, RNA in situ) PMID:21267068
- Uqcr10: (TS23, RNA in situ) PMID:21267068
- Vcan: (TS15, RNA in situ) PMID:9486530; (TS15, immunohistochemistry) PMID:12122449; 1 more
- Vil1: (TS23, RNA in situ) PMID:21267068
- Wdr31: (TS23, RNA in situ) PMID:21267068
- Wee1 (WEE 1 homolog 1 (S. pombe)): (TS23, RNA in situ) PMID:21267068
- Wnt11: (TS20, RNA in situ) PMID:11429295
- Wnt5b: (TS17, RNA in situ) PMID:9415428
- Wnt6: (TS23, RNA in situ) PMID:21267068
- Wt1: (TS23, RNA in situ) PMID:8382938
- Zbtb16: (TS15, RNA in situ) PMID:7623123
- Zcchc18 (zinc finger, CCHC domain containing 18): (TS23, RNA in situ) PMID:21267068
- Zfhx3: (TS20, RT-PCR) PMID:29093530; (TS16, RT-PCR) PMID:29093530
- Zfp536: (TS23, RNA in situ) PMID:21267068
- Zscan10: (TS15, RNA in situ) PMID:16971461; (TS16, RNA in situ) PMID:16971461
- Zscan26: (TS23, RNA in situ) PMID:21267068

Further genes annotated to more specific terms (276):
Spry4, Zfp219, Calca, Uchl5, Yars2, Serpinb6b, Sprr2b, Noxo1, Trpv1, Serpina1b, Slc5a3, Pgap2, Gne, Slitrk6, Ets1, Eps8, Vasn, F11r, Rbp4, Psd, Ddx4, Fgf1, Frat1, Sox11, Igf2r,
Lgr5, Atp8a1, Clint1, Creb3l1, Ifitm1, Cblc, Klk10, Tfap2c, Ros1, Ar, Emp2, Etv5, 2900026A02Rik, Plekhg3, Gm53, Itgb6, Mal2, Hoxd3, Adh1, Anxa3, Sntg2, Nedd9, Amd2, Zfp7, Nectin4,
Hoxd10, Hip1r, Tspan9, Pithd1, Uqcrh, Angptl1, Fgf10, Erbb2, Pycard, Stxbp6, Fhl1, St14, Epb41l4a, Muc2, Fut4, Fam184b, Rhov, Gas6, Ide, Pten, Ptpn3, Nedd4l, Elf3, Slc12a2, Stra6,
Slc40a1, Psapl1, Robo2, Krt4, Rab25, Pde9a, Fam3d, Cmas, Esrp2, Ihh, Slc35f2, Galnt7, M6pr, Chga, Hnf1b, Sox4, Hexim1, Ca2, Mrap, Dusp9, Arhgef12, Zfp599, Perp, Myocd, Gale,
Neurl1b, Prph, Ctnnb1, Epb41l4b, Zeb1, Inava, B3gnt3, Itga6, Esr1, Pdlim7, Cmtm4, Cyp3a11, Nfe2l2, Rida, Tspan1, Elavl3, Rif1, Prdm10, Tbx6, Spdef, Hoxc8, Mdk, Sycp3, Cdkn1a, Slc2a1,
Ssh3, Agpat5, Mindy2, Fgf2, Zfp811, Gata5, Anxa8, Elmo3, Gdpd1, Krt19, Dkk1, Ptprk, Ppil1, Slc6a14, B4galt6, F3, Evx2, Atp1b1, Dusp5, Tgfbi, Krt10, Ms4a8a, Crmp1, Cd55b, Ckmt1,
Serpina1c, Bmp2, Hr, Chmp2a, Isl1, Per2, Rnf32, Pgap6, Mvp, Acvr2b, Msx2, Atl2, Bex4, Col6a3, Vhl, Hoxd12, Hsp90aa1, Mtcl1, Cep170b, Tbc1d8, Igsf8, Ca12, Slk, Llgl2, Spint2,
Cxadr, Six1, Pin1, Dsg2, Bcl2l14, Mid1ip1, Foxd3, Apcdd1, Jup, Slc36a1, Prr15l, Parp9, Myh14, Clca1, Ifitm3, Osr1, Upk1a, Wnt5a, Mgam, Fgfbp1, Ctnna2, Baiap2l1, Fxyd3, Ano1, Elavl4,
Tpd52, Tff3, Hpn, Nherf1, Hlx, Kif1c, Id3, Zfp750, Slc25a13, Lipg, Mid1, Cacna1d, Cthrc1, Itga5, Marcksl1, Myo5c, Dlg1, Prxl2a, Dppa3, Pla2g7, Hs6st1, Edn1, Card14, Serpinb11, Amd1,
Slc5a8, Vill, Ttc39a, Stk11, Dynlt3, Adam12, Kpna1, Fdps, Cdh1, Rdh10, Enpep, Tlx2, Daam1, Pou3f3, Lamp5, Cytl1, Bmp4, Cx3cl1, Grb7, Bnc2, Mapk13, Wnt4, Dcn, Chrm3, Lgals4,
Krt15, Slc17a5, Appl2, Ung, Chrm2, Rprd1b, Golm1, Pdgfra, C1galt1, Frk, Id1, Arg1, Mylk, Tspan13, Utrn, Slc17a4, Nkx3-2, Frmd5, Pde3a, Parm1, Sgk1, Zbtb7b, Pcp4, Lgals7, Crispld2,
S100a14

Identifier: EMAPA:16715
Parent terms: part of gut
Child terms with annotated genes: primordial germ cell of hindgut (8); hindgut mesenchyme (32); hindgut epithelium (76); hindgut mesentery (21); hindgut vascular element (1); perineal body (2); rectum (426); hindgut lumen (1); hindgut mucosa (79); hindgut submucosa (2); hindgut serosa (2)
